Mouse Motor Cortex-cross-species cluster-Layer 6 Glutamatergic Neuron, Intratelencephalon-Projecting 1
Mus musculus, Enrichr library Azimuth 2023

Set type: marker genes of a cell type
Resource: https://azimuth.hubmapconsortium.org/

Genes (9):
- Bmpr1b (bone morphogenetic protein receptor, type 1B)
- Brinp3 (bone morphogenetic protein/retinoic acid inducible neural specific 3)
- C1ql3 (C1q-like 3)
- Fst (follistatin)
- Il1rapl2 (interleukin 1 receptor accessory protein-like 2)
- Negr1 (neuronal growth regulator 1)
- Plcxd3 (phosphatidylinositol-specific phospholipase C, X domain containing 3)
- Pou6f2 (POU domain, class 6, transcription factor 2)
- Satb2 (special AT-rich sequence binding protein 2)
